Organism: Homo sapiens
Source: Enrichr library DisGeNET
Set type: genes associated with a disease
Resource: https://www.disgenet.org

Genes (17):
- AR (androgen receptor)
- ATXN8 (ataxin 8)
- ATXN8OS (ATXN8 opposite strand lncRNA)
- BEAN1 (brain expressed associated with NEDD4 1)
- C9orf72 (C9orf72-SMCR8 complex subunit)
- CACNA1A (calcium voltage-gated channel subunit alpha1 A)
- CELF1 (CUGBP Elav-like family member 1)
- CERNA3 (competing endogenous lncRNA 3 for miR-645)
- KLHL1 (kelch like family member 1)
- MBNL1 (muscleblind like splicing regulator 1)
- PCYT1A (phosphate cytidylyltransferase 1A, choline)
- PDYN (prodynorphin)
- PPP2R2B (protein phosphatase 2 regulatory subunit Bbeta)
- RAN (RAN, member RAS oncogene family)
- SLC6A11 (solute carrier family 6 member 11)
- TK2 (thymidine kinase 2)
- TWNK (twinkle mtDNA helicase)

Gene list: SPINOCEREBELLAR ATAXIA 8
